protein K33-linked ubiquitination
Xenopus laevis, Gene Ontology annotations

A protein ubiquitination process in which a polymer of ubiquitin, formed by linkages between lysine residues at position 33 of the ubiquitin monomers, is added to a protein.

Identifier: GO:1990390
Parent terms: is a protein polyubiquitination
Aspect: biological process
Evidence codes: ISS sequence or structural similarity

Genes annotated directly (1):
- klhl20.L (kelch like family member 20 L homeolog): acts upstream of or within, ISS
